Organism: Homo sapiens
Source: Enrichr library Elsevier Pathway Collection
Set type: genes taking part in a curated pathway
Resource: http://www.transgene.ru/disease-pathways/

Genes (50):
CYBB, SYK, RAC1, WASL, GRB2, MAP2K1, LIMK1, MAPK1, ROCK2, LIMK2, FCGR2A, RAF1, LYN, LCP2, ROCK1, CFL1, VAV1, MPO, PRKCA, PLD2, PRKCD, RAC2, NCF2, NCF1, CDC42,
BAIAP2, PLCG1, RHOA, PXN, HCK, MAP2K2, MARCKS, MAPK3, FCGR2B, INPP5D, PAK1, ITPR1, LAT, PDPK1, NCF4, PLD1, WASF2, PRKCZ, IQGAP1, VCL, PRKCB, FCGR3B, ARF6, MYLK, CYBA

Gene list: Neutrophil Activation via FCGR3B
